Gene set: negative regulation of cellular catabolic process (GO:0031330)
Species: Caenorhabditis elegans
Database: WormEnrichr library GO Biological Process GeneRIF
Set type: genes linked to the term through PubMed papers that mention both

Genes (44):
- daf-16 (Forkhead box protein O)
- unc-101 (AP-1 complex subunit mu-1-I;MHD domain-containing protein)
- glr-1 (Glutamate receptor 1)
- sorf-1 (Suppressor of organelle fusion 1)
- sorf-2 (Suppressor of organelle fusion 2)
- gck-1 (Germinal center kinase 1;non-specific serine/threonine protein kinase)
- mom-5 (Protein mom-5)
- npr-22 (Neuropeptide receptor 22)
- skn-1 (BZIP domain-containing protein;Protein skinhead-1)
- unc-18 (Acetylcholine regulator unc-18)
- dpy-27 (Chromosome condensation protein dpy-27)
- slo-2 (RCK N-terminal domain-containing protein)
- arf-5 (ADP-ribosylation factor)
- cebp-1 (CCAAT/enhancer-binding protein homolog 1)
- mig-5 (Segment polarity protein dishevelled homolog mig-5)
- lgl-1 (Lethal giant larvae homologue 2 domain-containing protein)
- ccm-3 (Programmed cell death protein 10 homolog)
- cmk-1 (Calcium/calmodulin-dependent protein kinase type 1)
- unc-2 (Voltage-dependent calcium channel type A subunit alpha-1)
- sur-7 (SUppressor of activated let-60 Ras)
- unc-13 (Phorbol ester/diacylglycerol-binding protein unc-13;Protein kinase C)
- lury-1 (LURY-1-2)
- ncap-1 (NECAP PHear domain-containing protein)
- agef-1 (SEC7 domain-containing protein)
- apa-2 (AP-2 complex subunit alpha)
- mir-34 (ncRNA)
- sydn-1 (Synaptic defective enhancer 1)
- sys-1 (Beta-catenin homolog sys-1)
- smcl-1 (Structural maintenance of chromosomes-like protein 1)
- tom-1 (Lethal giant larvae homologue 2 domain-containing protein;V-SNARE coiled-coil homology domain-containing protein)
- unc-5 (Netrin receptor unc-5)
- dsh-2 (DiSHevelled related)
- slo-1 (BK channel;Calcium-activated potassium channel slo-1)
- nipi-3 (Protein nipi-3)
- sas-5 (Spindle assembly abnormal protein 5)
- egl-19 (Voltage-dependent L-type calcium channel subunit alpha)
- unc-87 (Protein unc-87)
- fzr-1 (Fizzy-related protein homolog)
- pinn-1 (Peptidyl-prolyl cis-trans isomerase)
- dapk-1 (Death-associated protein kinase dapk-1;non-specific serine/threonine protein kinase)
- let-23 (Receptor tyrosine-protein kinase let-23;receptor protein-tyrosine kinase)
- wdr-23 (DDB1- and CUL4-associated factor 11 homolog)
- dpy-28 (Condensin complex subunit 1)
- dpy-26 (Condensin complex subunit dpy-26)
